Organism: Drosophila melanogaster
Source: Gene Ontology annotations
Aspect: biological process
Evidence codes: IDA direct assay; IEA electronic annotation; IMP mutant phenotype

Genes annotated directly (33):
- acj6 (abnormal chemosensory jump 6): involved in, IMP PMID:10804181
- CG2901 (uncharacterized protein): involved in, IMP PMID:18817735
- CG32373 (uncharacterized protein): involved in, IMP PMID:18817735
- CG5758 (uncharacterized protein): involved in, IMP PMID:18817735
- CG7179 (uncharacterized protein): involved in, IMP PMID:18817735
- CG8668 (uncharacterized protein): involved in, IMP PMID:18817735
- dpr12 (defective proboscis extension response 12): involved in, IMP PMID:18817735
- dsd (distracted): involved in, IMP PMID:18817735
- Fas3 (Fasciclin 3): involved in, IMP PMID:10699982; IDA PMID:7877688
- Fur1 (Furin 1): involved in, IMP PMID:18817735; IEA
- galectin (galectin): involved in, IMP PMID:18817735
- gek (genghis khan): involved in, IMP PMID:22007130
- Gli (Gliotactin): involved in, IMP PMID:18817735
- hig (hikaru genki): involved in, IMP PMID:18817735
- loaf (lost and found): acts upstream of, IMP PMID:34003117
- Mtp (Microsomal triacylglycerol transfer protein): involved in, IMP PMID:18817735
- NetB (Netrin-B): involved in, IMP PMID:18817735
- Npc2a (Niemann-Pick type C-2a): involved in, IMP PMID:18817735
- nrm (neuromusculin): involved in, IMP PMID:18817735
- Nrx-IV (Neurexin IV): involved in, IMP PMID:18817735
- pot (papillote): involved in, IMP PMID:18817735
- Pvf3 (PDGF- and VEGF-related factor 3): involved in, IMP PMID:18817735
- robo2 (roundabout 2): involved in, IMP PMID:18817735
- Sema1a (Semaphorin 1a): involved in, IMP PMID:17224402
- shf (shifted): involved in, IMP PMID:18817735
- slow (slowdown): involved in, IMP PMID:18817735
- Ten-a (Tenascin accessory): involved in, IMP PMID:18817735; IDA PMID:22425994
- Ten-m (Tenascin major): involved in, IDA PMID:22425994; IMP PMID:22426000
- tey (teyrha-meyrha): involved in, IMP PMID:20504957
- Tmep (Transmembrane endosomal protein): involved in, IMP PMID:18817735
- tutl (turtle): involved in, IMP PMID:18817735
- upd1 (unpaired 1): involved in, IMP PMID:18817735
- wdp (windpipe): involved in, IMP PMID:18817735

Further genes annotated to more specific terms (16):
Ptp69D robo3 CG6867 Con Sulf1 Sema2b sli Tl beat-IIIc Lsp2 Drl-2 Sema2a fz2 Glt Wnt4 dsh

GO term: synaptic target recognition
The process in which a neuronal cell in a multicellular organism interprets signals produced by potential target cells, with which it may form synapses.
Identifier: GO:0008039
Synonyms: neuronal targeting
Parent terms: is a neuron recognition
Child terms with annotated genes: synaptic target attraction (5); synaptic target inhibition (15)
